Organism: Mus musculus
Source: DIANA-TarBase v9 (part 1 of 3)

Targets supported by HITS-CLIP (6993):
Zfp512b, Wdtc1, Tspoap1, Clk1, Rps6kc1, Mettl16, Prex1, Cdsn, Dffa, Nfix, Acot11, Chfr, Dctn1, Rasgrp3, Ss18, Gss, Slc15a3, Lpxn, Arhgap32, Clpp, Rnf5, Pla2g12b, Cpt2, Col27a1, B3galt1,
B3galt4, Zfp827, Patj, Map3k2, Gimap8, Cebpz, Cpsf7, Camkk2, Kdr, Afap1l1, Ippk, Ksr1, Smu1, Fxr1, Faf2, Tada1, Atp5f1e, Ptprs, Srd5a3, Top3b, Sox12, Ncapg2, Smg1, Sdad1, Pfkp,
Igfbp1, Nuak2, Myo1f, Stbd1, Gde1, Gcn1, Mrpl49, Hp, Mia2, Gabrr2, Pygl, Nek1, Slitrk3, Dhrs1, Fbxo28, Sfmbt1, Lax1, Nadsyn1, Gpr68, Ccnd3, Cldn10, Exoc1, Gpaa1, Nfyb, Btbd8,
Cox7b, Fkbp8, Copb1, Ermp1, Treml4, Mindy2, Epha2, Acsf3, Entpd5, Nrn1, Slc35b3, Zfp54, Mtch1, Gzmb, Nectin4, Usp24, Cd53, Bsn, Lrrc8a, Cdk2ap2, Nt5c3, Gm49510, Qrich1, Fmc1, Zfp276,
Htr2c, Prickle2, Mrpl13, Cnrip1, Btbd10, Tiam1, Pcnx1, Becn1, Ftcd, Mocos, Mtdh, Acad11, Slc26a1, Dcaf7, Simc1, Drg1, Klhl8, Pagr1a, Tnfrsf11a, Zfp629, Sdc3, Vmp1, Lars1, Wdr76, Rdh16f1,
Crb3, Stx12, Nudcd3, Wrnip1, Trim44, Mtmr9, Trim12c, Fis1, Trem2, Rbms1, Rc3h2, Kcnq3, Rasl2-9, Ctnnd1, Inip, Vps13c, Ssr4, A1cf, Dmgdh, Psmd1, Zfp213, Ctsc, Acer2, Rmdn2, Dusp3,
Cpsf2, Cdc14b, Ctsl, Srek1, Maged1, Nova1, Napa, Plxnd1, Ccdc47, Atp1a2, Tanc1, As3mt, Slc16a3, Mtpn, Myo1c, Sox5, Abra, Aldh1b1, Ampd3, Fam135b, Erp29, Eomes, Als2, Wdfy3, Slc35e2,
Dnajc2, Cdk4, Ndufs8, Rab11fip3, Iah1, Perp, Zbtb7b, Wasf1, Fmr1, Treml2, Gsk3a, Yod1, Gm49322, Tmem129, Camk2d, Zfp91, Psap, Coa7, Cdc37, Krtcap2, Adra1b, Zfp689, Baz2a, Ap1s1, Ptafr,
Arhgdib, Ndufv2, Map4k5, Slamf7, Wipf3, Osbpl1a, Foxk2, Dhx35, Ankra2, Atp6v1a, Aatf, Glg1, Eef1akmt2, Atxn2l, Ccn2, Parp1, Zfp358, Uroc1, Atg16l1, Top2a, Slc30a7, Syt1, Xpo5, Mcm6, Aars1,
Cox6b1, Dennd1a, Mrpl1, Ankrd13a, Usp53, Map9, Mapk6, Bcan, Chchd3, Erbb2, Igsf6, Las1l, Mtss1, Lman1, Tmem41a, Proser1, Zfyve9, Rab3gap1, Pex19, Ubxn7, Dpp8, Bmi1, Fam76a, Septin2, Adamts6,
Fancd2, Diablo, Hnrnpd, Ppm1e, Khsrp, Pitpnm2, Nmrk1, Med18, Morc3, Senp6, Aaas, Ssbp1, Fcer2a, Bckdha, Gemin4, Klhl30, Myh7, Apcdd1, Mrpl37, Ogdh, Foxp2, Rab11fip2, Slc40a1, Snrk, Sult2a8,
Elp4, Dgat2, Pdzd2, Rsu1, Wipi1, Cdk19, Ephx1, Rftn1, Apex1, Fzd4, Dap, Emc9, Mup3, Azin1, Agpat5, Cul4b, Mospd2, P3h1, Aifm1, Ush1g, Panx2, Dnajb2, Nin, Pex11a, Gpr171,
Trim9, Dclre1b, Ube3a, Tmem42, Septin10, Irak4, Bach2, Zic1, Ubr5, Mdn1, Man1c1, Stx17, Clcc1, Tmem186, Ccl9, Mex3d, Dcun1d3, Mag, Cenpq, Ddhd1, Hyou1, Zcchc10, Cdc42se1, Mcm8, Nipal1,
Fosl2, Blcap, Lin37, Lyst, Cdc45, Tkfc, Rab39a, Lysmd2, Opa1, Rpp25l, Arfgef1, Srgap2, Nipa2, Bcl6, Siah2, Farp2, Fam216a, Dab2, Zfp512, Mlst8, Gpr35, Tlr4, Cps1, Elp2, Ahsa1,
Cfap36, Memo1, Fkbp1a, Pja2, Cdca7l, Naa16, Tex2, Tecrl, Cog5, Wdr37, Sec22b, Cox5b, Pigv, Prkd2, Nol11, Gigyf2, Syt11, Phf8, Cyth3, Sertad2, Galc, Kyat3, Lgals8, Eci2, Snrnp200,
Zfp963, Nceh1, Trappc2l, Ifnar2, S1pr1, Hexa, Gab1, Camta1, Sccpdh, Phaf1, Mfge8, Rdh11, Chl1, Rcbtb1, Smim33, Paics, Cyfip2, Cpm, P2ry14, Nfya, Crim1, Zfp719, Arl8a, St6galnac4, Tmem229b,
Itsn2, Tmem219, Myh9, Creb5, Nudt12, Ttc39c, Tbc1d16, Spred1, Wdr74, Tab1, Rab24, Eri3, Fnip2, Txlnb, Tet3, Socs5, Phc3, Kat2a, S100a11, Acad8, Ehbp1, Casp6, Gpr137, Slc23a2, H2-K1,
Adcy6, Rilp, Elf2, Cct2, Nrxn1, Trim41, Chp1, Kat6a, Pias2, Bcl2a1d, Zfp518a, Arhgef17, Kalrn, P2ry10b, Cog2, Trak2, Prpf40a, Med28, Dock11, Paip2, Lurap1l, Zkscan5, Puf60, Mgat5, Klhdc1,
Prkce, Zw10, Osbpl2, Zfp758, Gmeb2, Uqcr10, Cebpg, Clta, Plch2, Tnks2, Myorg, Caprin1, Hk2, Osbpl9, Sae1, Kcnn4, Chtf8, Crybg1, Lpl, Atg4d, Angptl2, Zyx, Pianp, Tmod2, Dync1li1,
Lgmn, Slu7, Zmpste24, Mtpap, Wdr33, Dld, B3gat3, Slain2, H3c11, Bmal1, Mboat1, Fndc3b, Glyr1, Phactr4, Map1a, Get3, Shroom3, Ptp4a3, Homer2, Zdhhc18, Sema4a, Mpp2, Galnt3, Csrnp2, Lrrc42,
Eapp, Eng, B4galnt1, Nsd1, Riok3, Ncor1, Hat1, Mad2l1, Nemp1, Pfkfb3, Crbn, Nsun2, Gabarapl1, Cbx4, Ubp1, Dmpk, Letmd1, Paip1, Tgfb1, Klhdc2, Ints4, Prdm10, Slc52a2, Nudt5, Pdia4,
Pde3b, Ech1, Pgp, Midn, Arhgef9, Mxd4, Gramd2b, Metap1d, Tmem147, Rras, Ash1l, Pip4k2b, Ror1, Ddx24, Mier1, Jmy, Junb, Atp13a1, Med1, Myo1b, Mark2, Ifih1, Jagn1, Lars2, Usp7,
Exosc8, Klhl38, B4galt5, Men1, Setx, Aldh4a1, Kctd3, Mff, Cnn2, Lpcat1, Celsr1, Zfp455, Rb1, Kcmf1, Lactb, Togaram1, Lsm14a, Trim8, Cd40lg, Hinfp, Mapk7, Mtfr1l, Lin7c, Txlna, Cr1l,
Mrpl38, Tsc22d3, Arpp19, Cd5, Chid1, Slc25a4, Slc38a3, Foxj2, Tmem123, Slc5a3, Frg1, Etfbkmt, Lmod2, Nefm, Pot1b, Smim7, Kbtbd2, Smox, Map3k7, Pip4p1, Osbpl8, Cdca5, Col12a1, Hira, Rps6ka5,
Atp1b3, Cpsf6, Chrm4, Pigw, Nrap, Paip2b, Il15ra, Syvn1, Ezh2, Fhip2a, Tmem161b, Elk4, Ewsr1, Pstpip2, Egfl7, Rnf113a2, Trappc10, Rgp1, Ifngr2, Mboat2, Zfp280d, Niban2, G2e3, Hmgcs2, Abcf3,
Ttbk1, Gopc, Pdgfb, Crls1, Prkca, Parvg, Il13ra1, Scaf11, Mical2, Clns1a, Unc50, Gpat4, Golga5, Plaat3, Stam, Lrp10, Nfx1, Fkbp4, Hk1, Fbxo38, Pde4dip, Pdia3, Dhx32, Ppp2r1a, Fbxw2,
Eif2s2, Galm, Cnot10, Galk2, Scai, Hif3a, Rasgrp1, Aass, Pcdhgb8, Galnt17, Dtl, Mterf4, Rpa3, H2-Q6, Rnf187, Traf6, Atad2, Sqle, Fbxw11, Jag1, Samhd1, Apc2, Mastl, Kdm5b, Med7,
Itih4, Csf1, Mpi, Fam32a, Harbi1, Rars1, Ttyh3, St3gal5, Llgl2, Chmp2a, Pcmt1, Irak3, Dnajc13, Gfpt1, Hjurp, Ncor2, Gm21969, Wdr5, Btbd9, Atl1, Tbl1x, Tmco1, Zfp697, Bicd2, Rufy1,
Sh3pxd2b, Phlpp2, Golga3, Parvb, Kmt2e, Ppp1r18, Pogk, Gars1, Kars1, Npr2, Ecd, Tapt1, Patz1, Srebf1, Lgals3, Clspn, Chst14, Dcaf17, Lipe, Ifit2, Tmem101, Osbpl11, 2810459M11Rik, Eif4ebp1, Zfp747l1,
Slc41a1, Unc119b, Celf2, Esrrg, Thap4, Jak3, Fah, Tmf1, Atraid, Il2rg, P3h4, Topbp1, Lingo3, Prkag2, Rbm4b, Slc25a15, Tmem161a, Spon2, Fbn1, Huwe1, Ccng1, Sncg, Faah, Csl, Slc44a2,
Hspb7, Ces1d, Adss2, Slc35b2, Fitm1, Hand2, Dcc, Klf2, Ttc7b, Macrod1, Aspdh, Reep5, Ly6a, Tnfsf11, Marchf6, Hpgds, Cd34, Irf9, Map4, Ints5, Tmem87a, Grsf1, Mrps26, Bbx, Pcdhga4,
Erg28, Gemin7, Eipr1, Zcchc2, Stra6l, Lrrcc1, Trib2, Aar2, Tbpl1, Rc3h1, Gbp2, Zfp652, Fmo5, Smim14, Pdha1, Enpp5, Csdc2, Arrb2, Bcorl1, BC005537, Znrf3, Slc17a4, Rgs3, Nbn, Zfp608,
Piezo1, Mylk3, Xkr6, Naa35, Kif21a, Ldah, Ccz1, Cdc20, Kmt5b, Trps1, Tent2, Dcaf12, Foxa3, Brd2, Ssh2, Plekhg3, Pcdhga2, Ktn1, Lrrc7, Nudt3, Slamf1, Rfc1, Zmym3, Med10, Kmt2a,
Ankib1, Fetub, Acsm1, Ralb, Sh3kbp1, Coro1c, Dlgap1, Ypel3, Plek, Spns1, Rlig1, Tmbim6, Vezf1, Pogz, Slc11a2, Foxn3, Otx1, Polr3e, Cxadr, Slc27a4, Aldh7a1, Tspan32, Pln, Slmap, St8sia3,
Mtif3, Tmem248, Rps15a, Mapk8, Apoa2, Dennd2c, Irf4, Mmp15, Tcp11l2, Hnf1a, Eif2ak4, Ptgr2, Nabp1, Yy1, Atp1a3, Mtmr12, Slc4a4, Trap1, Arl6ip5, Ctsd, Pacs1, Washc3, Smarce1, Lnpep, Abcf2,
Flnc, Tulp4, Sgpl1, Nisch, Fyttd1, Ndor1, Nlk, 1600014C10Rik, Fzd1, Ino80, Alg8, Fam50a, Zwint, Asl, Ctsb, Mylip, Sord, Fam53c, Fancf, Suv39h1, Nkiras2, Cct7, Rfx7, Gm57857, Etnk1,
Atp6v1h, Zfp871, Wsb1, Cdk13, Themis, P4ha1, Tnfrsf26, Cse1l, Zfyve21, Adam8, Btbd3, Abi2, Fga, Akap6, Slc44a1, Rdh13, Zbtb45, Rpl10a, Tagln, Arhgef7, Plagl1, Marchf8, Aff2, Zfp346, Pcmtd2,
Gldc, Phospho1, Snap23, Gm43064, Cox5b-ps, Ap3m1, Krt7, Jup, Ddost, Arfgef2, Ywhag, Mtrex, Apaf1, Aurkaip1, Pnkp, Zfp668, 6430571L13Rik, Tm2d3, Sypl1, Ep400, Nherf2, Rara, Cfap300, Kdm3a, Smtnl2,
Ginm1, Atrx, Fam120a, Snx3, Ptpn11, Rnf214, Ikzf3, Hic1, Steep1, Rab5b, Maz, Knop1, Fbxo22, Reep1, Mdm2, Cdc16, Narf, Thoc2, Nr3c1, Hnrnpa2b1, Apeh, Bltp1, Gzma, Mllt1, Zfp770,
Nudt19, Pgrmc2, Slc35f6, Cmip, Spry4, Cerk, Setd2, Clcn3, Smad4, Swi5, Pld3, Sgo1, Atosa, Kctd12, Arhgef1, Tesc, Mthfd1, Anpep, Sirpa, Urm1, Socs6, Mipep, Ogt, Dip2b, Ak4,
Stxbp1, Socs1, Stard5, Plec, Gng2, Bace1, Impdh1, Taok1, Ugcg, Kantr, Parp14, Poldip2, Adgrl4, Itgb7, Park7, Elmo1, N4bp2l2, Cep162, Slc6a6, Klf7, B230307C23Rik, Laptm5, Chchd1, Lyrm1, Ramp2,
Atg12, Zdhhc12, Fat3, Angptl4, Strn3, Arl14ep, Plk3, Nap1l1, Eif3d, Zfp715, Mex3a, Sf3b1, Slc31a2, Il4ra, Pm20d2, Nrip1, Hmg20b, Pkd1, Atxn7l3b, Nploc4, Gm38431, Cpt1b, Flywch1, Dcph1, Eloa,
Sv2c, Gsap, Hpdl, Cd28, Dync2h1, Gpr158, Purb, Rhobtb1, Epm2aip1, Wdr44, Sptan1, Cpped1, Snx5, Zdhhc7, Atp11a, Cbfa2t3, Tkt, Slc25a1, Arhgap45, Cyp2c70, Ap5z1, Plekha1, Epc2, Amotl1, Amotl2,
Slc16a10, Cap1, Dbn1, Panx1, Arrdc3, Hnrnpdl, Vcp, Aqp4, H2bc18, Epor, Cnst, Pip5k1a, Qsox1, Tax1bp1, Ubox5, Rpa1, Pygb, Fgf2, Ccdc117, Pdxk, Rasgrf2, Rdm1, Lrba, Gnai2, Ampd2,
Nrde2, Smc5, Plcb1, Col6a2, Nf1, Pnpla8, Tra2a, Vamp2, Ahsg, Ugt2b1, Miga2, Irf2, Fam135a, Sc5d, Slc7a4, Ttpal, Retreg2, Acot12, Gpt2, Ubqln1, Atp6v0d1, Shmt2, Polk, Reep6, Pigx,
Masp1, Pik3r1, Scaf8, Pcdhgc4, Tbl3, Cd48, Cryzl1, Pla2g5, Tsr3, Trim34a, Sec23a, Relch, Fbxl2, Ubap2l, Cd81, Tmed4, Laptm4b, Lyrm7, Erlin2, Cnot4, Ppp1ca, Nfe2l2, Tet2, Cend1, Akr7a5,
Mrtfb, Chst1, Ark2n, Med12l, Rest, Tsn, H2-T23, Myo18b, Ercc1, Rbp7, Rasa4, Sec14l2, Zfp180, Hells, Vasp, Nbeal1, Myo5a, Ss18l2, Mcm9, Ldb3, Xrn1, Alkbh6, Tbx21, Msh6, Cenpx,
Celsr3, Extl3, Grb10, Disp1, Txndc11, Mark4, Ncln, Ccdc71l, Acat2, Gnb1, Scaper, Pcdhgc5, Zfp280c, Sf3a2, Prmt7, Shc1, Gan, Ppp1r2, Fgfr4, Wdr3, Ddn, Tirap, Eogt, Btrc, Ywhaz,
Diaph1, Ndufaf6, Spats2l, Psmb2, Nags, Mroh8, Kidins220, Zfp385a, Dvl3, Tpcn1, C1galt1, Abcc10, F11r, Cdc23, Ndfip2, Ubxn6, Impa1, Atp7a, Gtse1, Dtx4, Gprin3, Dvl2, Pgm3, Sucnr1, Pcyox1,
Ube2j1, Tmem259, Ltn1, Mast2, Klf11, Abcg1, Smlr1, Ccdc93, Capza2, Psmb9, Rsf1, D430041D05Rik, Popdc2, Stmp1, Pafah1b3, Gpatch8, Taf4, Ppargc1b, Brca2, Klhl20, Ccn1, Stard8, Polr2a, Ca8, Egr3,
Itga6, Ssb, Zfp746, Lrrc8c, Alkbh5, Stk39, Brd7, Shisa4, Spty2d1, Ntng2, Cacng4, Tti2, Pmpca, Shroom2, Gfra1, Fhl1, Senp3, Ca5a, Gm45062, Ell2, Gphn, Adh1, Il13, Ddx3y, Slc39a4,
Nmd3, Fez2, Mmp19, Dock8, Srsf6, Ubash3b, Itm2c, Zfp948, Aco1, Ypel4, Igsf3, Mib1, Zfp148, Ndufa3, Syk, Thop1, Arf2, Gys1, Ergic3, Pan3, Ndufb9, H2-Ob, Pwp2, Agtrap, Adk,
Fasn, Xbp1, Gys2, Zfp521, Chd7, Arl10, Tprg1l, Mapt, Cd1d1, Maea, Ecm2, Arel1, Atxn2, Arpc4, Hdgf, Zdhhc16, Etfrf1, Zik1, Stom, Sf3b5, Dnai1, Mmgt1, Serpind1, Mapk3, Pnpla6,
Cox16, Adrb1, Itgb8, Ercc6, Dusp5, Naif1, Cul1, Chml, Hibadh, Zfp563, Dr1, Trpm4, Dsel, Paqr8, Idh3a, Gm49380, Bri3bp, Pgrmc1, Slc12a6, Spindoc, Mybpc3, Srsf1, Phyh, Dync1li2, Dhdh,
Aamp, Abcd1, Pgk1, Vps26b, Esd, Sik2, Ndufaf5, Plekhg5, Ddx10, Gps2, Nup210, Polg, Taf7, Dhx30, Zfp12, Slc2a5, Dnajc5, Rrn3, Nr4a2, Cops2, Tor2a, Naa25, Ilk, Atp6v1b2, Exoc2,
Dync1i2, Serpina1e, Cltb, Tlr5, Usp25, Syt7, Slc25a46, Chka, Mgst1, Rrbp1, Ptpn2, Tmem143, Tnrc18, Tnpo2, Crk, Ddx18, Eif2b5, Ankrd11, Ahctf1, P2rx4, Plxna3, Mthfsl, Nop9, Abcb4, Dbf4,
Dynlt3, Myo1g, Herc4, Etv6, Mllt6, Gpatch3, B2m, Mat1a, Tspan5, Zfand6, Atp6v0a2, Fbxl20, Sptbn2, Adcy5, Aida, Ifrd1, Dpysl2, Slc16a13, Actr8, Dnaja1, Elmod2, Zbtb1, Triobp, Txnrd3, Cdh2,
Fam98a, Dmd, Egln3, Fbxw8, Tnpo1, F11, Cldn1, Rhoq, Smap2, Rbm26, Plxna1, Ppfia1, Rundc1, Eif5b, Washc5, Mtcl1, Lysmd4, Baz1a, Med12, Pdcd7, Glrx3, Zbtb33, Dtx3, Islr, Rlim,
Mrm2, Arfip2, Bag2, Tmed8, Atg13, Fra10ac1, Trmt1l, Nfia, Abi1, Zbtb34, Orc6, Trpc3, Dtd2, H2-Ab1, Tmem68, Sdc1, Nsd3, Tmtc1, Slc72a1, Hmga1, Ppp1r12b, Gpd1l, Pcdhga9, Dcun1d2, Fcna,
Dpysl5, Shld2, Wdr7, Mid1ip1, Cdkn2aip, Vezt, Eml6, Tns2, Homer1, Bub1, Ubn2, Ccr4, Peg10, Dnajc30, Hgd, Mmadhc, Serpine1, Rbck1, Lrrc8d, Psma6, Rap1b, Tmem63b, Bag6, Tjp2, Pwwp2a,
Furin, Prkaca, G6pc1, Ado, Unk, Kdm5a, Zfp395, Ipo7, Mvd, Eif4b, Cnnm4, Inpp4a, Plau, Cgnl1, Tdo2, Nucb1, Gdi2, Eed, Uqcrc1, Igf2r, Zmynd11, Spink5, Bacc1, Nbeal2, Mtus1,
Cd99l2, Atp5mc3, Atp5pb, Plxna2, Herpud1, Ptprb, AI837181, Ogn, Sox18, Smarcd3, Acss2, Terf2, Oxct1, Heatr1, Tent4b, Serpinb6a, Nhsl2, Polr3k, Nbea, Hnf4a, Csrp1, Xxylt1, Stk25, Hdc, Katnip,
Atp13a3, Mospd3, Kansl1, Yars1, Cdc73, Gpx3, Ldhb, Slc26a2, Gm44502, Ppp1cb, A130010J15Rik, Kmt5a, Snap29, Cic, Impdh2, Igf1, Hacl2, Rora, Flnb, Clic5, Zfr, Ankrd10, Sdf2, Rbp4, Apob,
Ms4a6b, Tmprss2, Rap1gds1, Phactr2, Slc35d2, Sec23ip, Parg, Prrc2b, Fgfrl1, Snapin, Tspan31, Parp8, Ip6k1, Rab11a, Slc66a3, Abcf1, Naa15, Sfpq, Tgoln1, Speg, Ctr9, Abhd12, Map4k4, Pip5k1c, L3mbtl3,
Stx3, Lmbrd2, Ppp2r1b, Atf2, Eif2s3y, 2310002L09Rik, Srrd, Ptpn14, Tbc1d30, Zfp687, Atxn1l, Zfp62, Slc30a5, Slc35d1, Dnajb5, Cfh, Lyn, Nlgn2, Entpd7, Phtf2, Lss, Gas7, Auh, Ipo13, Plin5,
Etnppl, Lipo3, Aldoa, Dap3, Pik3ca, Ehd2, Fignl1, Pecam1, Bag1, Casp3, Polr2m, Ppil4, Pomp, Cdc40, Orai1, Lonp2, Slc44a5, Synpo2l, Gpr108, Zc3hav1, Ppp1r3a, Ndufv3, Pcdhgb4, Arhgef5, Loxl3,
Pank2, Acnat1, Aff1, Ghr, Slc25a17, Slf2, Ccdc88c, Srxn1, Map3k14, Fgb, Rbx1, Cmtr1, Ptprd, Stk26, Fabp1, Alox5ap, Klhl2, Ptpro, Hdac4, Aldoart1, Tnr, Usp42, Zkscan17, Xpo1, Tor3a,
Fbxo10, Arhgef15, Gpm6b, Hyls1, Calm1, Dmxl2, Igtp, Rere, Reep4, Gabpa, Afg3l2, 2610528J11Rik, Acsl6, Ap4b1, Cspp1, Prag1, Tlcd3a, Ccnd2, Ankrd44, Pradc1, Shtn1, Npm1, Twnk, Ndc1, Nudt4,
Map2k4, Cdan1, Capzb, Spg11, Ints7, Aldh8a1, Ndufa11, Ttc14, Slc16a5, Tex15, Pmpcb, Malsu1, Snx30, Ddit3, Rad51b, Tmem70, Mtmr1, Spryd3, Zfp212, Nt5e, Klhl14, Arhgap17, Eif3g, Trhde, Marchf9,
Tomm70a, Tob2, Dock9, Ssbp2, Rbbp6, Glipr1, Akap1, Nop10, Dhx9, Mgam, Dglucy, Nup62, Vps4b, Eif3i, Tesk1, Cnnm2, Dclk1, Irgm2, R3hdm2, Gmppa, Mllt10, Adhfe1, Abr, Recql, Cyth4,
Unc93b1, Anxa7, Git1, Nub1, Tmem64, Zfp672, Thap12, Cdkn1b, Cmtm6, Pot1a, Pgap3, Fhip2b, Cfl2, Coq9, Phb2, Phf1, Ppm1l, Tubb4a, Map2k3, Sipa1l3, Myl6, Rps6kb2, Rdh5, Gimap6, Gdf2,
Endog, Rxra, Fzd8, Gabbr2, Ptpn6, Pkp2, Eif3a, Cog1, Acadvl, Csnk1g2, Pym1, Pak1ip1, Fkbp15, Dyrk2, Gls2, C2cd3, Gimap9, Ikbke, Ptpru, Proc, Ltv1, Rapgef5, Npepps, Plrg1, Zfp141,
Hbegf, Sem1, Rlf, Sla, Zfp618, Sardh, Adgrg1, Nudt18, Tmx3, Ncoa7, Odr4, Ddit4, Sesn3, Arhgef2, Ambra1, Tnfrsf1b, Ptprk, Ntm, Lamb2, Aadat, Idnk, Capn7, Lrrfip1, Dgkd, Pcdh19,
Rheb, Mcfd2, Gdap2, Hectd1, Ankrd37, Nav1, Pacs2, Ddx56, Metrnl, Larp1, Ms4a6d, Malt1, Fnbp1, Grm1, Asb8, Sh3bgrl, Slc71a2, Hfe, Riox1, Ms4a14, Luc7l2, Bmp2k, Gosr2, Ms4a7, Sema4g,
Nfatc1, Cpb2, Fam78a, Zhx1, Cwf19l1, Fem1a, Zfp1, Sh3rf1, Plekhm3, Rhob, Stat1, Haspin, Tbc1d25, Psmb8, Zzef1, Plod2, Pak6, Mttp, Cpd, Sik3, Kcnc1, Abcc8, Acly, Slfn5, Rnf10,
Fech, Stk35, Ppm1k, Aldh1l1, Sec14l4, Tox, Smyd4, Ylpm1, Tyw1, Thnsl2, Ripk2, Nelfcd, Nrp2, Evi2a, Mxi1, Rttn, Il1r2, Cpeb3, Runx2, Tbc1d4, Tcp1, Rab2a, Tmem106a, Tmem263, Epcip,
Herc1, Ca2, Tpst2, Sorbs1, Hspa9, Tgds, Gcat, Mrto4, Fhod1, Ergic2, Tom1l2, Ddx27, Usp3, Csnk2a1-ps3, Acvr2a, Prox1, Slx9, Paqr7, Itm2a, Eif2b1, Arhgap9, Pxmp4, Sting1, Dnm2, Pttg1ip,
Lnpk, Lztfl1, Kdm5c, Nucleolin, Tgfbi, Dennd1b, Ranbp9, Pdcd4, Prelp, Tmem45a, Efr3a, Mvp, Celf4, Agap1, Bcl2a1c, Xkr8, Slc19a2, Thada, Slc25a22, Dolk, Tap2, Mcm2, Arf3, Hmgxb3, Myg1,
2310022A10Rik, Tat, Ppp1r13b, Acox2, Ythdc2, Prim1, Atxn7l1, Rgl1, Pcdhgb1, Ccni, Myadm, Asf1a, Cmya5, Zfyve27, Sema7a, Wdr81, Ndst1, Tnfsf8, Plin3, Itm2b, Traf7, Grpel1, Pigu, Lin54, Klhl11,
Dstn, Tspan9, Fam199x, Cyp2d10, Cacnb2, Prpf19, Sestd1, C1galt1c1, Stat6, Prr3, Ppig, Bche, Baiap2l1, Trp53rkb, Ciart, Pecr, Cenpf, Tia1, Ccr8, Zfand5, Rac2, Rhot2, H3c2, Bicra, Lcp2,
Lfng, Anks1, Cyp4v3, Guf1, Zbtb5, Aadac, Taf8, Gsto1, 2700049A03Rik, Apbb3, Plppr4, Atg4b, Hmcn1, Flrt3, Chd9, Ndufs6, Abcc5, Slc10a1, Evpl, Arhgef10l, Micu2, Rgs12, Bcl2l13, Tonsl, Rps11,
Foxk1, Gvin2, Nfatc3, Cflar, Mau2, Thoc7, Rel, Wdr6, Stc1, Swap70, Sspo, Ndufaf4, Ubxn4, Sap130, Cyld, Bcor, Gm28043, Uhmk1, Qki, Ccdc59, Prr12, Cept1, Ube2t, Ctso, Zfp322a,
Med14, Prkab1, Epn1, Pdgfra, Snx12, Rragc, Usp38, Crtam, Gorasp1, Ccdc32, Cfl1, Ggps1, Slc25a12, Prmt6, Ptdss2, Atp2b1, Tspan3, Cpsf1, Rhno1, Thy1, Slc39a9, Malrd1, Slc48a1, Rps3, Spin4,
Kras, Sike1, Zcchc24, Msr1, Zdhhc21, Gfm1, Ano10, Lman2, Stk38l, Trrap, Kremen1, Zfp326, Sh3glb1, Zfand3, Sec24c, Copz1, Snx14, Nxn, Tmem87b, Zfp683, Taldo1, Magi3, Hmbs, Slc35c1, Sanbr,
Slc39a6, Zfp507, Usp1, Eef2, Dock10, Adam19, Ppp3ca, Epb41l2, Bzw1, Rcn2, Lonrf3, Zbtb44, Rfc3, Mrps16, Ago1, Phf5a, Ddx54, Prkcd, Crot, Rnf123, Akap12, Rilpl1, Tmem164, Rnf144a, Twf2,
Cybc1, Tlcd4, Mtmr3, Fem1b, Mettl1, Tst, Lmo2, Fzd7, Sdha, AI987944, Cibar1, Cth, Zdhhc8, N4bp2l1, Surf4, Tut4, Tdp2, Pex7, Npepl1, Crip2, Prrx1, Tmem86b, Rbbp7, Mlh3, Tmem243,
Wdr36, Ate1, Elac1, Bcas3, Clcn4, Slc35g1, Htra2, Fh1, Pgm2, Atp5mf, Cpn2, Il2, Pah, Tek, Paqr4, Pcdh10, Adra2a, Aacs, Alpk2, Got1, Rbm47, Hif1a, Stam2, Strip2, Hnrnpu,
Ube2e2, Cdip1, Nup133, Stag3, Plscr3, Ap1ar, Prcc, Trappc3, Sfxn5, Cnksr2, Tmem14c, Rfk, Dars1, Zfp157, Nav3, Rbm22, Pcbd2, Plxna4, Acbd5, Syp, Pura, Ccnl2, 9430015G10Rik, Cds2, Arl13b,
Otud4, Snx27, Ubap2, Map4k3, Cadm3, Serpina11, Galnt12, Spag9, Pmp22, Spock2, Aox3, Lrrc59, Col5a1, Umad1, Zup1, Ankrd12, Galnt2, Id3, Mical3, Fam174a, Pim3, Exosc10, Ccar2, Abcb10, Rps2,
Lmnb1, Dcbld1, Cmpk1, Slc25a44, Apbb2, Zc3h14, Cabin1, Ppfibp1, Cbx7, Bcl11b, Klhl40, Zmym1, Ptprc, Cnot1, Atp1b1, Rbpms2, Stambp, Hcfc1, Gria3, Socs3, D17H6S53E, Pcf11, Kbtbd6, Myo10, Cyp2j5,
Vps8, Usf3, Ak1, Tjp1, Grap2, Prep, Gm21988, Icam4, Ncoa2, Trmt10a, Abcg3, Mccc1, Ephb2, Slco2a1, Akap13, Dda1, Tagap, Mapk8ip3, Ppp3cc, Klhl24, Ica1, Klf8, Fancm, Ascc2, Cct6a,
Yap1, Polrmt, Uba2, Mars1, Brix1, Rab22a, Tnrc6a, Cep68, Nlrc5, Gna12, Rassf7, Apba1, Fam3c, Xrcc6, Fndc3a, Adamts1, Polr1a, Dnm1l, Ddah1, Mxd3, Vps4a, Flad1, Arc, Zfp729a, Gja4,
Brpf1, Ern1, Pds5a, Nos2, Ralgps2, Lta, Igfals, Cdin1, Dab1, Dhx15, Ptprg, Dido1, Grn, Igf1r, Rab2b, Inpp5k, Fyco1, Cfhr4, Zfp36, Rufy3, Cbln1, Phlpp1, Gclc, Dusp1, Itpr3,
Samd8, Psmb7, Orc4, Myo9b, Tmem192, Zdhhc20, Usp14, Ggnbp2, Gstz1, Pygo2, Scn8a, Eif1a, Ddx21, Masp2, Ccna2, E2f3, Fgg, Mpdz, Kcnq5, B4galt6, Anp32b, Vps28, Stat4, C9, Inpp5e,
C030006K11Rik, Zfp449, Stt3b, Cog7, Nxt2, Zfhx3, L2hgdh, Arap3, Arf5, Cxxc5, Ezh1, Scyl2, Rida, S100a13, Rad23b, Zfp955a, Reln, Pcnx3, 1810030O07Rik, Kctd20, Ptpn3, Iscu, Hectd4, Ppp2r5c, Cd226,
Map3k1, Slc30a1, Sertad4, Rsbn1, Dennd4c, Ppa2, Rapgef1, Ankzf1, Top3a, Gfi1, Tubb5, Il2ra, Rangap1, Ube2q1, Senp1, Dcn, Rprd2, Cuta, Fermt3, Csnk2a1, Gucd1, Nifk, Uqcrh, Xab2, Mepce,
Lims2, Cyp27a1, Napepld, Tor1aip2, Srpk2, Swsap1, Pou2f1, C330018D20Rik, Atp2b4, Kri1, Lsm8, Phyhd1, Hs1bp3, Ntn1, Rsl1d1, Scarb2, Slc7a2, Ryr2, Trim35, Slc31a1, Trub1, Tuba1a, Spc24, Lrrn3, Rpl8,
Pa2g4, Wbp11, Eif4e2, Ttll12, Prickle3, Taf3, Actr10, Marf1, Psd3, Trim33, Ehd4, Skap2, Dcp1a, Pygm, Cavin4, Tanc2, Sec13, Ywhab, Zfp691, Crtap, Bzw2, Fuca2, Gen1, Sun2, Gm2a,
Gga2, Pip5k1b, Fgd6, Pex26, Gxylt1, Asph, Nap1l4, Tlk1, Ap2a1, Tcf7, AI593442, Slc35b1, Asah1, Chdh, Kmt2c, Vldlr, Lcorl, Mta2, Ankrd28, Etl4, Brd3, Hpf1, Ikzf2, Pes1, Yme1l1,
Mtor, Rock1, Sorl1, Phf14, Tmem106b, Pced1a, Bscl2, Sgms1, Adnp2, Btaf1, Qdpr, Dcaf5, Wbp2, Lrwd1, Camk2n1, Atp6v1e1, Strip1, Dst, Snrnp70, Rpgrip1, Xpnpep1, Hrc, Arhgef12, Blm, Siglec1,
Bicc1, Ppp1r3b, Vcl, Azi2, Lclat1, Ppp6r3, Anxa4, Appbp2, Ufl1, Ipo11, Mrps30, Cog3, Zcchc7, Zfp462, Rasgef1b, Clpb, Yeats2, Usp32, Slc38a9, Cep192, Vstm5, Suv39h2, Plk2, Postn, P2ry2,
Wdfy4, Agfg1, Smarcd2, Gsta4, Sir2l1, Nup214, Gpr22, Synj2, Smim13, Lrp12, Atp5f1b, Enpp1, Nol9, Zfp384, Txnrd2, Pak2, Rnf216, Stab1, Mmd, Ca13, Vav1, Yes1, Farsb, Grpel2, Atg2a,
Marchf7, Ubn1, Taf5, F2, Mob4, Crhr2, Gm7694, Tmtc3, Kcnc4, Ric8b, Plaur, Nat8f4, Vcpkmt, Eif4a2, Snta1, Nacad, Apex2, Cdk18, Abi3, Sv2b, Exoc3l, Krit1, Anxa11, Fras1, Rspry1,
Micu3, Rars2, Onecut1, Dynlrb1, Cpt1a, Zfx, Scamp3, Fam120b, Slc38a12, Arhgef39, Frmd4b, Tmem126b, Sgk1, Sgk2, Cacna1a, Mki67, Ogfrl1, Ercc3, Mpdu1, Chic2, Sel1l3, Golph3, Nfkb2, Crip1, Cald1,
Sf3b3, Vwa5a, Scaf4, Sppl2b, Mgrn1, Pabpc4l, Tprkb, Mypn, Rorc, Pcdhgb7, Ube3b, Smc2, Cyth1, F9, Spint2, Scyl1, Msl2, Rraga, Selenoh, Rnf152, Arsg, Krt222, Epb41l1, Hbp1, Ilrun,
Ccr5, Glrx5, Rbm6, Raly, 2900026A02Rik, Aldoart2, Pibf1, Lamb1, Stag1, Cpeb4, Dpm2, Clip1, Cyp4a10, Adcy1, Arid1b, Nars1, Timm17b, Ube2e1, Asic1, Iigp1, Mcm4, Kctd5, Hmox1, Usp54, Suz12,
4930453N24Rik, Slc25a40, Zkscan8, Scyl3, Fbxw4, Acvr1c, Mapre1, Mier2, Adgrl1, Thg1l, Hibch, Dnajc14, Selenoi, Mindy3, Gas1, Tbx20, Chgb, Exo1, Bnip3l, Cpap, Slc37a4, Rxrb, Ube2q2, Slc16a6, Repin1,
Dmxl1, Cntrl, Kansl3, Ptbp1, Cdipt, Nacc1, Adamtsl3, Pde4a, Phf20l1, Tcaim, Vipr1, Gltp, Zfp367, Gnptab, Gmcl1, Arhgap29, Mast3, Adipor1, Ccdc18, Hnrnpm, Gramd4, Pgcka1, Ube2w, Psme3, Ndufa7,
Timp4, Kif5c, Rad51c, Utp15, Plpp3, Gstm7, Ndufb6, Nadk, Metap2, Ireb2, Synrg, Steap3, Supt7l, Apool, Slc66a1, Smyd2, Trpm3, Gm28042, Vcan, Lrrc41, Plcb2, Ssr2, Pdzd11, Evi5, Dgat1

microRNA: mmu-let-7c-5p
